GO term: hypoxia-inducible factor-proline dioxygenase activity
Species: Mus musculus
Database: Gene Ontology annotations
Description: Catalysis of the reaction: 2-oxoglutarate + L-prolyl-[hypoxia-inducible factor alpha subunit] + O2 = CO2 + succinate + trans-4-hydroxy-L-prolyl-[hypoxia-inducible factor alpha subunit].
Identifier: GO:0160082
Synonyms: HIF prolyl hydroxylase
Parent terms: is a peptidyl-proline 4-dioxygenase activity
Aspect: molecular function
Evidence codes: IEA electronic annotation; ISO sequence orthology; ISS sequence or structural similarity

Genes annotated directly: enables, IEA; ISS; ISO (4):
Egln3 P4htm Egln1 Egln2
